Barrett's esophagus
Xenopus tropicalis, Alliance of Genome Resources disease annotations

An esophageal disease characterized by a change of normal esophageal squamous epithelium to a columnar and intestinal-type epithelium.

Identifier: DOID:9206
Synonyms: Barrett's esophagus with esophagitis; Barrett's oesophagus; Barrett's Syndrome; Barrett's ulcer of esophagus; Barrett epithelium; Barrett esophagus
Parent terms: is a esophageal disease; is a Digestive System Abnormalities
Evidence codes: IEA electronic annotation

Associated genes (32):
- LOC100492329 (mucin-2): marker via orthology, IEA based on MUC2 (Hsa)
- rad21 (RAD21 cohesin complex component): implicated via orthology, IEA based on RAD21 (Hsa)
- gata6 (GATA binding protein 6): marker via orthology, IEA based on GATA6 (Hsa)
- LOC100497756 (mucin-2): marker via orthology, IEA based on MUC2 (Hsa)
- ascc1 (activating signal cointegrator 1 complex subunit 1): implicated via orthology, IEA based on ASCC1 (Hsa)
- mki67 (marker of proliferation Ki-67): marker via orthology, IEA based on MKI67 (Hsa)
- cdkn1a (cyclin-dependent kinase inhibitor 1A): marker via orthology, IEA based on CDKN1A (Hsa)
- bmp4 (bone morphogenetic protein 4): marker via orthology, IEA based on BMP4 (Hsa), Bmp4 (Rno)
- msr1 (macrophage scavenger receptor 1): implicated via orthology, IEA based on MSR1 (Hsa)
- ptges (prostaglandin E synthase): marker via orthology, IEA based on Ptges (Rno)
- becn1 (beclin 1, autophagy related): marker via orthology, IEA based on BECN1 (Hsa); IEA based on Becn1 (Rno)
- LOC100491547 (matrix metalloproteinase-18): implicated via orthology, IEA based on MMP12 (Hsa)
- b3gat2 (beta-1,3-glucuronyltransferase 2): implicated via orthology, IEA based on B3GAT2 (Hsa)
- cdx2 (caudal type homeobox 2): marker via orthology, IEA based on CDX2 (Hsa)
- smo (smoothened, frizzled class receptor): implicated via orthology, IEA based on Smo (Rno)
- LOC100490280 (mucin-2): marker via orthology, IEA based on MUC2 (Hsa)
- LOC100485356 (mucin-2): marker via orthology, IEA based on MUC2 (Hsa)
- LOC100494747 (mucin-2): marker via orthology, IEA based on MUC2 (Hsa)
- LOC100485405 (mucin-2): marker via orthology, IEA based on MUC2 (Hsa)
- vdr (vitamin D receptor): implicated via orthology, IEA based on VDR (Hsa)
- LOC100498223 (mucin-2): marker via orthology, IEA based on MUC2 (Hsa)
- mmp1 (matrix metallopeptidase 1): implicated via orthology, IEA based on MMP1 (Hsa)
- LOC100498375 (mucin-2): marker via orthology, IEA based on MUC2 (Hsa)
- muc2 (mucin 2, oligomeric mucus/gel-forming): marker via orthology, IEA based on MUC2 (Hsa)
- gpx3 (glutathione peroxidase 3): implicated via orthology, IEA based on GPX3 (Hsa)
- gpx7 (glutathione peroxidase 7): implicated via orthology, IEA based on GPX7 (Hsa)
- ptgs2 (prostaglandin-endoperoxide synthase 2): marker via orthology, IEA based on PTGS2 (Hsa) | implicated via orthology, IEA based on Ptgs2 (Rno)
- fas (Fas cell surface death receptor): marker via orthology, IEA based on FAS (Hsa)
- LOC100491214 (matrix metalloproteinase-18): implicated via orthology, IEA based on MMP12 (Hsa)
- LOC100485197 (mucin-2): marker via orthology, IEA based on MUC2 (Hsa)
- foxp1 (forkhead box P1): implicated via orthology, IEA based on FOXP1 (Hsa)
- cthrc1 (collagen triple helix repeat containing 1): implicated via orthology, IEA based on CTHRC1 (Hsa)
